GO term: diphosphomevalonate decarboxylase activity
Species: Homo sapiens
Database: Gene Ontology annotations
Description: Catalysis of the reaction: (R)-5-diphosphomevalonate + ATP = ADP + CO2 + H+ + isopentenyl diphosphate + phosphate.
Identifier: GO:0004163
Parent terms: is a carboxy-lyase activity
Aspect: molecular function
Evidence codes: EXP inferred from experiment; IBA biological aspect of ancestor; IDA direct assay; IEA electronic annotation

Genes annotated directly (1):
- MVD (mevalonate diphosphate decarboxylase): enables, IDA PMID:11792727; IDA PMID:14680974; EXP PMID:18823933; EXP PMID:8626466; 3 more
